# L-alanine biosynthetic process

Organism: Sus scrofa
Source: Gene Ontology annotations
Aspect: biological process
Evidence codes: IEA electronic annotation

The chemical reactions and pathways resulting in the formation of L-alanine, the L-enantiomer of 2-aminopropanoic acid, i.e. (2S)-2-aminopropanoic acid.

Genes annotated directly (1):
- GPT2 (glutamic--pyruvic transaminase 2): involved in, IEA

Identifier: GO:0042852
Synonyms: L-alanine anabolism; L-alanine biosynthesis; L-alanine formation; L-alanine synthesis
Parent terms: is a alanine biosynthetic process; is a pyruvate family amino acid biosynthetic process
